# endocannabinoid signaling pathway

Organism: Mus musculus
Source: Gene Ontology annotations
Aspect: biological process
Evidence codes: IEA electronic annotation; IGI genetic interaction; IMP mutant phenotype; ISO sequence orthology

The series of molecular signals generated as a consequence of an endocannabinoid binding to a cell surface receptor. The pathway proceeds with the receptor transmitting the signal to a heterotrimeric G-protein complex and ends with regulation of a downstream cellular process, e.g. transcription. Endocannabinoids are small molecules derived from arachidonic acid, anandamide (arachidonoylethanolamide) and 2-arachidonoylglycerol.

Genes annotated directly (3):
- Alox8 (arachidonate 8-lipoxygenase): involved in, IEA; ISO
- Fabp1 (fatty acid binding protein 1, liver): acts upstream of or within, IMP (occurs in brain) PMID:27167970; IMP (occurs in brain) PMID:27861894; IMP (occurs in liver) PMID:28972119; IGI with Scp2 (occurs in liver) PMID:29763591; 1 more
- Scp2 (sterol carrier protein 2, liver): acts upstream of or within, IGI with Fabp1 (occurs in liver) PMID:29763591

Identifier: GO:0071926
Synonyms: endocannabinoid signalling pathway
Parent terms: is a cannabinoid signaling pathway
